Organism: Homo sapiens
Source: Enrichr library Rare Diseases GeneRIF ARCHS4 Predictions
Set type: genes associated with a disease
Resource: https://www.ncbi.nlm.nih.gov/gene/about-generif

Genes (200):
USP17L22, SPATA31F2P, LMNTD2, RP11-613H2.1, ETNK2, HSFY2, CCDC196, IRGC, GOLGA6L5P, TBC1D28, CFAP144P1, RP11-505K9.4, RP11-1379J22.7, RAD21L1, GTF2IP20, RP11-24M17.5, RP11-360D2.1, MROH2B, RP11-114H24.2, ODF1, ACTL7B, DUSP21, TBC1D3F, TRIM42, SPZ1,
C2orf78, RBM17P1, PHEX, GTSF1L, LRRC37A6P, TBC1D3B, OPN4, RP11-848G14.5, ATG9B, CALR3, RP11-527L4.9, CTA-246H3.8, GARIN3, PGK2, CTAGE1, TCP11, JUP, SPPL2C, RP11-486O13.5, ANGPTL7, UBE2U, SPATA31C1, FSCB, RP11-104H15.12, LRRC37A3,
ACTRT2, ANKH, DLX4, RNASE11, GARIN4, CCDC54, SPATA31D5P, ACTL7A, GOLGA6B, RP11-726G1.1, TXNDC2, TMEM31, C16orf82, GARIN6, TRIM17, C3orf22, LRTM3, TSSK6, RP11-526D8.7, C20orf141, TSKS, TBATA, H1-7, SORBS3, CABS1,
OR7E101P, RP11-98J23.1, GTF2IP12, PHF7, TPD52L3, CCDC188, SPEM1, SPATA31E1, NEFHP1, CATSPER4, MARCHF10, ACKR5, TEKT5, OR7E156P, AC130709.1, PRM3, LIAT1, SPATA31D1, RP11-249L12.1, ISM2, RP11-266L9.3, SPATA31C2, OR2H1, CHAD, OR7E104P,
SRRM5, DMP1, CTC-441N14.4, SPATA31A3, TPPP2, NSUN4, EIF4BP8, RP11-404K5.2, SFRP4, C11orf42, ODF2, C20orf173, CCDC179, SPATA31A1, TMCO2, RP11-1023L17.2, CST13P, MROH5, KIF2B, SPATA31A5, IBSP, PRM2, RNF148, SPATA3, AXDND1,
RP11-798K23.3, RP4-816N1.8, OVOL1, OMD, TSSK2, COL10A1, RP11-508N22.9, CCKAR, MS4A14, SPATA31A6, TMEM191A, CCDC169-SOHLH2, ATXN3L, SPATA31F1, SOST, RPL35AP33, SP7, SMCP, ZNRF4, OR11K1P, ADAM6, AC005077.14, SPACA4, AKNAD1, CIMAP1D,
C16orf78, AC073464.11, HMGB4, RP11-566K19.5, RP11-322N21.2, RNF151, PPP1R2C, RP11-384K6.6, CICP22, RGS22, RNASEH1P2, RP13-254B10.1, ACSBG2, RNF133, TSSK1B, C21orf140, ANGPTL2, CAPZA3, CXCL14, DNAJC4, U51561.1, DRICH1, TSSK3, RP11-1109M24.13, AKAP4,
TBC1D26, DNAJB8, BPIFA3, RP11-91K8.4, HSFY1P1, TMCO5B, PCYT2, SPATC1, FAM238B, PRM1, GOLGA8K, ST6GALNAC2, RP11-402G3.5, TMEM63B, CRISP2, TEX55, SOX30, PRNT, SLC6A10P, TEX44, LRRC74A, RP11-1217F2.1, SOFU1, TMEM191C, TNP1

Gene set: Dentin dysplasia type 1
